Organism: Homo sapiens
Source: miEAA, miRPathDB GO Biological process mature

microRNAs (1):
- hsa-miR-1-3p

microRNA set: bundle of His cell to Purkinje myocyte communication
